Arp2/3 complex-mediated actin nucleation
Arabidopsis thaliana, Gene Ontology annotations

The actin nucleation process in which actin monomers combine to form a new branch on the side of an existing actin filament; mediated by the Arp2/3 protein complex and its interaction with other proteins.

Identifier: GO:0034314
Synonyms: actin filament branch nucleation; branched actin filament nucleation
Parent terms: is a actin nucleation
Aspect: biological process
Evidence codes: IBA biological aspect of ancestor; IEA electronic annotation

Genes annotated directly (2):
- ARP2 (actin related protein 2): involved in, IBA
- DIS1 (Actin-like ATPase superfamily protein): involved in, IBA

Genes annotated directly: involved in, IEA; IBA (8):
ARPC1A, ARPC1B, arpc2b, ARPC3, ARPC4, AT5G65274, CRK, DIS2
